# nuclear pore outer ring

Organism: Sus scrofa
Source: Gene Ontology annotations
Aspect: cellular component
Evidence codes: IBA biological aspect of ancestor; IEA electronic annotation

A subcomplex of the nuclear pore complex (NPC) that forms the outer rings of the core scaffold, a lattice-like structure that gives the NPC its shape and strength. In S. cerevisiae, the two outer rings each contain multiple copies of the following proteins: Nup133p, Nup120p, Nup145Cp, Nup85p, Nup84p, Seh1p, and Sec13p. In vertebrates, the two outer rings each contain multiple copies of the following proteins: Nup133, Nup160, Nup96, Nup75, Nup107, Seh1, Sec13, Nup43, Nup37, and ALADIN. Components are arranged in 8-fold symmetrical 'spokes' around the central transport channel. A single 'spoke', can be isolated and is sometimes referred to as the Nup84 complex (S. cerevisiae) or the Nup107-160 complex (vertebrates).

Genes annotated directly (8):
- AHCTF1 (AT-hook containing transcription factor 1): colocalizes with, IEA
- NUP133 (nucleoporin 133): part of, IBA; IEA
- NUP37 (nucleoporin 37): part of, IEA; IBA
- NUP107 (nucleoporin 107): part of, IBA; IEA
- CEP192 (centrosomal protein 192): part of, IBA; IEA
- NUP85 (nucleoporin 85): part of, IBA
- NUP98 (nucleoporin 98 and 96 precursor): part of, IEA
- SEC13 (SEC13 homolog, nuclear pore and COPII coat complex component): part of, IBA

Identifier: GO:0031080
Synonyms: Nup107-120 complex; Nup107-160 complex; Nup84 complex
Parent terms: is a nuclear protein-containing complex; part of nuclear pore
